# extracellular matrix structural constituent

Organism: Arabidopsis thaliana
Source: Gene Ontology annotations
Aspect: molecular function
Evidence codes: TAS traceable author statement

The action of a molecule that contributes to the structural integrity of the extracellular matrix.

Genes annotated directly (1):
- AIR12 (auxin-induced in root cultures-like protein): enables, TAS PMID:10080694

Identifier: GO:0005201
Parent terms: is a structural molecule activity
